# PMC8200445-JCSM-12-629-s002.xlsx-RET Vs disuse-Unnamed 9 RET

Organism: Homo sapiens
Source: Enrichr library Rummagene kinases
Set type: gene sets mined from supplementary tables of open-access papers
Resource: https://rummagene.com/

Genes (18):
- CCL5 (C-C motif chemokine ligand 5)
- CD2 (CD2 molecule)
- CD48 (CD48 molecule)
- CD52 (CD52 molecule)
- CD53 (CD53 molecule)
- CORO1A (coronin 1A)
- CYTIP (cytohesin 1 interacting protein)
- FCN1 (ficolin 1)
- FCN2 (ficolin 2)
- FYB1 (FYN binding protein 1)
- GPSM3 (G protein signaling modulator 3)
- GZMA (granzyme A)
- IKZF1 (IKAROS family zinc finger 1)
- IL2RG (interleukin 2 receptor subunit gamma)
- IL7R (interleukin 7 receptor)
- KLRB1 (killer cell lectin like receptor B1)
- PTPN6 (protein tyrosine phosphatase non-receptor type 6)
- RAC2 (Rac family small GTPase 2)

Study: PMC8200445
